Anthopleura nigrescens: curated Gene Ontology annotations
Source: UniProt-GOA
Evidence codes: ISS sequence or structural similarity

extracellular region (cellular component, GO:0005576)
- A0A345GPN1 (Nigrelysin): located in, ISS

nematocyst (cellular component, GO:0042151)
- A0A345GPN1: located in, ISS
